Oguchi disease-1
Rattus norvegicus, Rat Genome Database disease ontology annotations

A congenital stationary night blindness characterized by congenital static night blindness, a golden or gray-white discoloration of the fundus that disappears in the dark-adapted state and typically normal function of all other visual functions that has material basis in homozygous or compound heterozygous mutation in the SAG gene on chromosome 2q37.

Identifier: DOID:0110712
Synonyms: congenital stationary night blindness Oguchi type 1; CSNBO1
Parent terms: is a congenital stationary night blindness; is a autosomal recessive disease
Evidence codes: ISO sequence orthology

Genes annotated directly (1):
- Sag (S-antigen visual arrestin): ISO from OMIM; ISO from ClinVar PMID:15234147
